Organism: Rattus norvegicus
Source: Reactome, Enrichment Map gene sets
Note: members projected from human orthologs

Genes (9):
- Chrna1 (cholinergic receptor nicotinic alpha 1 subunit)
- Chrna2 (cholinergic receptor nicotinic alpha 2 subunit)
- Chrna3 (cholinergic receptor nicotinic alpha 3 subunit)
- Chrna4 (cholinergic receptor nicotinic alpha 4 subunit)
- Chrna5 (cholinergic receptor nicotinic alpha 5 subunit)
- Chrna6 (cholinergic receptor nicotinic alpha 6 subunit)
- Chrnb2 (cholinergic receptor nicotinic beta 2 subunit)
- Chrnb3 (cholinergic receptor nicotinic beta 3 subunit)
- Chrnb4 (cholinergic receptor nicotinic beta 4 subunit)

Pathway: Highly calcium permeable nicotinic acetylcholine receptors
Identifier: R-RNO-629597.1
